# RUNX3 regulates YAP1-mediated transcription

Organism: Homo sapiens
Source: Harmonizome dataset Reactome Pathways 2024
Set type: pathway
Association: protein-pathway associations from curated pathways
Measurement: association by literature curation

Genes (8):
CCN2, RUNX3, TEAD1, TEAD2, TEAD3, TEAD4, WWTR1, YAP1

Link: https://reactome.org/PathwayBrowser/#/R-HSA-8951671
